Organism: Homo sapiens
Source: Harmonizome dataset DISEASES Text-mining Gene-Disease Association Evidence Scores 2025
Set type: disease
Association: gene-disease associations from automated text-mining of biomedical literature
Measurement: association by text-mining

Genes (1292):
SPAST, SPG11, SPG7, ATL1, REEP1, KIF5A, ZFYVE26, ATL3, SPART, ATL2, WASHC5, KIF1A, FA2H, NIPA1, DDHD2, SPG21, AP4B1, PLP1, AP4E1, PNPLA6, AP4S1, BSCL2, ZFYVE27, AP5Z1, AFG3L2,
RTN2, ALS2, AP4M1, L1CAM, DDHD1, REEP2, CYP7B1, CYP2U1, GBA2, C19orf12, TECPR2, ERLIN2, GJC2, SACS, ATP13A2, KIF1C, SLC33A1, ARL6IP1, MOG, PLA2G6, MBP, DNAH8, BICD2, SOD1, VCP,
CHMP1B, SETX, KIF5C, ERLIN1, FARS2, VAPB, TARDBP, WASHC4, C9orf72, MFN2, DYNC1H1, RNF170, B4GALNT1, DCTN1, WDR45, NIPA2, ALDH18A1, KIDINS220, IST1, COASY, SNX14, YME1L1, TUBGCP5, KLC2, KLC3,
CAPN1, VPS37A, PANK2, GDAP1, VPS13D, ATG9A, UBAP1, REEP5, SELENOI, FXN, FUS, NT5C2, VPS35, HSPD1, ATXN2, TEPSIN, CACNA1A, NEFH, UBQLN2, ALB, GFAP, ATXN7, NEFL, FIG4, DNM2,
NRCAM, BDNF, SNCA, CRP, IBA57, CCT5, RTN1, WASHC1, PCYT2, POLR3A, CYFIP1, GALC, TUBB4A, SLC16A2, FIGN, GJB1, VPS13A, HSPE1, SPTBN2, WASHC3, APP, VPS13C, RETREG1, KATNA1, PRKN,
CHMP2B, RAB3GAP2, NFASC, REEP4, POLG, MAG, PINK1, RAB5A, KLC4, KIF5B, HTT, CNMD, FMR1, VPS26A, ST3GAL5, MAPT, SQSTM1, HSPB8, PI4K2A, CKAP4, CLPP, ITPR1, IL6, VAPA, GAPDH,
ALDH16A1, IGHMBP2, ABCD1, OPTN, AIF1, PGAP1, KLC1, RBFOX3, EPG5, NGF, ATAD3C, LAMP1, DNM1L, AP5B1, LRRK2, KIF1B, ATXN3, LGALS4, CD4, GDNF, DARS2, ACTB, TNF, SPTLC1, EXOSC3,
PSEN1, INS, AP5M1, SMN1, EEA1, HSPA9, CKM, IL1B, AMPD2, RNMT, RTN4, PXDN, PXDNL, CYP27A1, F2, VPS4A, SERAC1, CKMT1B, ZFR, CKB, VDAC1, CKMT2, LONP1, SEC23IP, SMN2,
PDZD8, TUBA4A, AP5S1, ATXN1, ATP1A3, OPA3, ALDH3A2, DNAJC13, TRAK1, CHCHD10, ATAD3A, RNASEH2B, CANX, SH3TC2, PTPRC, SNX27, HNRNPA1, NPC1, SIGMAR1, FBXO7, RAB11A, GABARAPL2, PPP2R2B, IFNG, CPT1C,
REEP6, SNPH, PARK7, ANO10, TBP, GABARAPL1, KCNC3, APTX, MCU, SERINC3, MFN1, SYNE1, DCAF17, SMAD9, RTN3, IGF2R, ATXN10, IGF1, RABIF, AARS1, UNC13A, MARS2, GABARAP, IGF2, TFG,
SNX1, RMDN3, ABHD16A, ACO2, F3, CD8A, MTOR, VPS29, VPS13B, MAP1B, MATR3, CASP3, SSNA1, UCHL1, MAP2, RHOT1, PLEK2, OMA1, PFN1, TIMM8A, HSPA4, SYP, PLEK, NTF3, CYCS,
CNP, TRAK2, RAB7A, TOMM20, NEK1, CEPT1, AKT1, ANK2, BICDL1, MTPAP, TBK1, KTN1, RAB18, FYCO1, GOLPH3, SYNJ1, SERINC1, TUBB3, DNAJB2, MECP2, PANK1, PARL, MFF, CLPX, KCNA2,
TGOLN2, IL10, CD300C, TRIM8, VAMP1, CP, FIS1, COQ7, TMEM63A, ELOVL4, IGFBP2, RAB6A, DNM1, TWNK, OMG, ACE, TH, VRK1, UGCG, NES, ATP2B4, SLC6A3, ITPR3, SYN1, SGCE,
SPTAN1, LYST, FGF2, ELOVL1, ARL5B, IL17A, MAP1LC3B, PPT1, SNX15, ENO2, SNX2, KIFAP3, COQ4, MAPRE3, ITGAM, BCL2, SARM1, ATN1, OLIG2, KIF21A, TGFB1, MAPK8IP3, SLC25A15, CFAP410, MYC,
CNTF, TTBK2, TTLL1, CLTCL1, CNTN2, S100B, ABHD12, RTN4R, TRPV4, HTRA2, BICD1, OPA1, SEC16A, CAPN3, OPALIN, ULK1, PLB1, RUSC2, WAS, WIPI1, KIF21B, BECN1, MTHFR, ST3GAL2, CALM3,
NIPAL4, SEC24D, PMPCB, SURF1, MAP1LC3C, GCH1, BIN1, MYH14, GAP43, EGF, KATNB1, RAB10, BORCS5, GPT, SEC24B, GRID2, STIM1, MICU1, PSEN2, HPDL, CYP39A1, CHMP1A, DSTYK, NPC2, LITAF,
FKRP, AARS2, VPS54, NTRK1, POU2F3, NCAM1, ATP1A1, PEX16, PLEKHG4, SP4, LNPK, DNAJC19, GAN, PRRT2, CD19, PMP2, CHL1, PIKFYVE, MAF, GJB6, JUN, OSBP, HSPA5, TP53, PLEKHG5,
CDKN1C, FN1, SP7, MORC2, SLC2A1, CD68, PRKCG, KCND3, GOLGA2, ATG5, CTSD, UBE3A, SPTLC2, EPS15, STMN2, THY1, KIF13B, CALML4, NFU1, PLIN3, FGF14, TBC1D5, DNAJC6, NOP56, IL4,
DYSF, PI4KA, MIEF2, CALML6, GLB1, CALML3, CALML5, MMACHC, RAB3GAP1, DNAJC5, CD34, PMPCA, HSPA8, DCTN2, PRKRA, CLN3, GOLGA1, ATP13A1, SMPD1, STX17, CYP46A1, CLTC, YARS1, POMC, FGGY,
AGFG1, PI4KB, TFRC, PIK3R4, ISCA2, COQ8A, TMEM63C, APOE, AMPH, IFNB1, TFEB, ASAH1, NEFM, ANXA11, PIK3CA, ARF1, RARS2, HSPB1, GJA1, SIL1, KY, ADAR, SYT1, CNTNAP1, KCNA1,
WDFY3, TMEM11, PNPLA2, CALR, HSPB3, B3GALT4, MTMR2, BCL11B, SOX10, NAT8, GSK3B, INPP5K, PRNP, ARSA, IL2, CHAT, C2CD2L, POLR3B, EGFR, RBM8A, STXBP1, PYCR2, MAIP1, ATG7, DLG4,
RHOA, PIK3CG, PIK3CB, DPYSL5, PIK3CD, TBC1D20, SOX2, FKBP15, GJC3, RETREG3, MIEF1, PLAT, FTL, TMEM63B, MADD, SPR, REEP3, SEC24C, TOR1A, STX18, ANKRD50, ANK3, RB1CC1, PNPLA8, PPARGC1A,
HSP90AB1, CDK5, DAGLB, SYN3, RUBCN, DMRTB1, LMNA, CLN8, TIMM17A, BACE1, MICU2, MARS1, SLC25A46, PIK3C3, GRB10, RAB39B, PPIF, PTCD3, PTEN, TPPP, WFS1, FEZF2, FGF17, SLC1A2, KIF13A,
TLR4, HNRNPA2B1, SYN2, MAGEL2, CCL2, ETFA, CH25H, ATP12A, GTPBP2, ATP4A, SLC1A3, ARG1, FOXP3, KLF4, HPRT1, RAB3A, NF1, CSF2, RAB8A, GAD1, ATP1A4, TBL1X, FGF8, NIPAL3, TFAM,
GRN, PTRHD1, TMEM126A, OBSL1, DNTT, CD44, NOTCH2NLC, KANK1, TGM1, SNX6, OSBPL5, PTH, SNX5, POLG2, TBC1D15, AP1S2, CS, HSP90AA1, TUBA1A, WHAMM, WIPI2, TOMM70, KCNA3, NMNAT2, ENTPD1,
SNRPN, LINGO1, IL1A, SLC52A2, CREB1, FGF4, FGF20, BAX, CLN6, MOBP, VAMP2, COX10, LRPPRC, NDEL1, SPTSSA, CALCOCO2, CALB1, TTLL6, EFNA5, MAP1A, CCNF, CTNNB1, MTM1, TSEN54, TAC1,
RYR1, CHCHD2, PEX5, SEMA3A, CYB5B, GOLIM4, BHLHE22, COX4I1, SPTBN4, CCT4, RINT1, WDR45B, UVRAG, TIA1, GLRX5, GBE1, ANK1, STUB1, RHOT2, SAMHD1, BOLA3, ATG14, TIMM50, CNTNAP2, VPS26B,
STOM, VAMP7, HDAC6, NEUROG2, TAF1, ISCA1, FAR1, XBP1, TTC19, SLC5A7, FGF9, BORCS7, ATP2B3, FGF18, DPP6, STAT3, ACBD5, IFIH1, MSTO1, GRM1, EPHA4, KIF3A, GNAL, REPS1, ATP7A,
RUSC1, DNAJB1, PDHA1, FGF5, UTF1, NIPAL1, NTRK2, RELN, TBR1, SCN2A, FGF10, GDAP1L1, FGF22, CUL7, MUL1, SDC1, MMP9, CBLN1, SLC12A6, VPS16, PLAGL1, EPO, SORT1, AOC3, FGF3,
ATXN3L, GRIA1, CCDC8, GOLGB1, MPV17, FGF16, NAGLU, DARS1, VARS1, PRDM9, DPY30, VAMP8, SLC17A7, TSPAN2, ADD3, HSD3B7, FGF6, UGT8, ST3GAL3, THAP1, MCOLN1, STRA8, EARS2, CLCN2, TTPA,
AP1M2, GNAO1, INF2, ETHE1, AP1S1, FXR2, TEX264, PTPN23, FGF7, WWP1, SMDT1, GPAT4, IMMT, EGR2, CHKB, KIF17, GJB2, PLIN1, KARS1, PVALB, SURF4, ATF6, LAMP2, ANXA7, FLRT1,
WDR48, AFP, TCP1, NDUFS2, SORL1, NT5DC4, SHH, FIGNL1, PLPP6, NOTCH2NLA, BORCS6, DENR, SLCO6A1, GPT2, MPO, VPS28, PACS2, FGD4, PEX7, VAC14, ZC4H2, KIF7, DMD, MEST, DCX,
ERAL1, CYB5A, PNPLA7, RETREG2, HGS, VPS4B, GPR183, KCNQ1, PPARG, NIPSNAP2, CERT1, SEC61A1, LMAN1, PHB2, SLC25A4, TBCE, COA7, ARPC4-TTLL3, ATP13A4, GALNS, VPS53, MAPK3, BTD, NCAN, FCGR3B,
TUBB2A, TTC7B, EXOSC8, ARHGEF28, NRXN1, ELP1, ITGAX, PECAM1, OSBPL8, CXCL10, ATP7B, FITM2, PANK3, BMPR2, CADM4, TREM2, HACE1, SCN8A, ATG13, SYCP2, GRIA2, B4GALT6, ZNF512B, SEC62, FCGR3A,
ATG12, SPATA19, DYNC1LI2, TPP1, PNKP, MCUB, IFNA1, NDUFS1, SBF2, SNAP25, SNAP29, TMEM240, EIF2B5, ACO1, TRAPPC11, CAV1, CLINT1, ZFYVE1, KIF11, ATAD3B, PI4K2B, RNASEH2C, LRSAM1, PLPP2, REN,
NIPAL2, MPV17L2, PRKACA, TSG101, GARS1, PCYT1A, ERN1, M6PR, SP2, PLIN2, FGF13, ID4, KCTD7, PAX6, MTMR7, POU5F1, MORF4L2, DGUOK, MARCHF5, SLC17A5, HSD17B4, CD86, AGK, GPHN, RASA1,
SATL1, ICAM1, XPNPEP3, TSEN34, FUNDC1, SIRT1, GFRA1, RABGEF1, ALS2CL, CCDC169-SOHLH2, GM2A, KCTD17, TTR, SLITRK1, OLIG1, ARL8B, MIPEP, HSPB2, TANGO2, CHMP3, NGFR, SCO2, CD5, KIT, UNC80,
RCC1L, PRKACG, PRELID1, RNF103-CHMP3, DEGS1, PRKACB, GAD2, FXR1, SNX17, ZNF142, TMCC1, CCPG1, ENG, CDC42, CD99, YWHAQ, TACO1, HSPA14, DHTKD1, OR4A5, CLDN11, SYT2, FBN1, TNFSF11, AMBRA1,
OXA1L, EIF2AK3, CXCL8, DNMT1, ARSI, PITPNM1, MFSD8, VDAC2, ARHGEF9, NT5DC3, GPX3, MB, NFKB1, SHOX, BCAP31, MOSPD2, MPZL1, SIRT2, CCZ1, UBR4, ANXA5, KIF2A, NBR1, ATM, ATP10A,
CSF3, H3-3B, ABHD5, TAX1BP1, PAAF1, ATP1A2, COQ9, SRC, SBF1, GNPTAB, SNX3, CCDC88C, ATCAY, PGK1, LONP2, STARD3, RNASEH2A, TUBG1, BMP4, CCZ1B, SYBU, SARS1, AGAP1, SORD, CD28,
NRXN2, NT5DC1, SDHAF1, DYNC1I2, KLK3, SLC6A8, FLNA, CHPT1, MMUT, LEP, CCL3, TRMT5, SELL, PLEKHA8, MAP1S, MKRN3, TTLL7, PTDSS1, LOX, CACNB4, SEC13, TMEM230, SUCLA2, TMEM106B, CAPZA1,
NARS2, TEX29, PRRC2C, ZNF678, CAPN2, GPX2, MTR, FICD, GFER, NT5E, AP3D1, NDUFV2, GPX7, DGAT2, LYRM4, PMP22, FOXP2, IQSEC2, CYP7A1, TRIM46, ANO3, H3-5, GPX6, H3-4, RAB2A,
BMP2, KCNQ2, SOHLH2, DAB1, LIN28A, UNC13B, ATP2B2, USP8, HMOX1, MAPK8IP1, NRG1, ANG, SNX4, LRP8, H3C12, NHLRC1, MIGA2, H3C13, MRPS22, TRPV1, PNPT1, QDPR, TJP1, ZBTB43, KDELR1,
SYT11, COX6A1, SLC52A3, SHANK1, TBX1, CHD7, TEX101, TUBB2B, CLPB, SP6, AP1M1, CHMP7, CSF1R, SMCR8, ACHE, COL6A1, GPX5, GPX8, KDM5C, NMNAT1, CTRL, CISD2, CXCL12, CTCF, AMFR,
FOXG1, SAXO6, SLC25A12, NAGPA, CFTR, CHCHD4, ADA, OCRL, DGAT1, TEX2, SP8, CLCN1, UQCRC2, NCKAP1, SIRT3, TRIM2, SPTLC3, AR, MCF2, FCGR2B, ESYT1, HMGCR, STMN1, B2M, ATG16L1,
NOG, SLC8A3, AGPAT2, MROH2A, ATP13A5, LAMA2, TSEN2, NOTCH3, FOS, LMNB1, DEFB119, NRP1, GABRB3, PLXNA1, DMXL2, ISL1, SCFD1, ATP2A2, EZR, SLC12A5, CTSB, COX4I2, HIF1A, RAB4A, CERS3,
SERPINC1, BDP1, RANGRF, SVBP, MICU3, CACNA1B, PDYN, FKBP8, GNE, PIK3C2A, CLN5, SLC18A2, PISD, MYO5A, ADAD2, CCL5, CAMSAP3, SEC31A, STAU2, NDRG1, MTERF3, ACER3, CCDC185, MRC1, ADAM10,
RAB29, HCLS1, ALDH1L1, CAST, BNIP3, CX3CR1, GCC2, POMT1, PHGDH, RAPGEF2, BCL2L1, MYCN, INA, MAP1LC3A, IL13, RILP, ADCY5, CD1D, NUBPL, NF2, RNF216, STAR, DAG1, PHYH, NTF4,
MME, TAF15, RBM7, DLK1, MCUR1, PQBP1, SOHLH1, CAPZA2, MSL3, NT5DC2, NANOG, TGM6, TSEN15, SCP2, TMEM275, TBCD, MYO1H, WNK1, ALDH5A1, HOOK3, KCNJ10, XPR1, GOLGA4, SPATA22, ATG101,
GRAMD1B, PITRM1, CTTN, COX20, NEDD4, CACNA1S, ITCH, LIAS, SOD2, EXOC4, SPTSSB, PLPP3, SHANK3, OR4C12, SCO1, PEX3, GRIN2B, ITPR2, CDKL5, ALDH6A1, KIF24, GLDC, SCN1A, CHKA, SPTBN1,
BCHE, LANCL1, COL4A1, RRM2B, ENTPD2, TYMP, CSGALNACT1, FGF1, HSP90B1, MYOM2, CD79A, AP3M1, TOMM40, CD80, CPLANE1, H2BC21, CLIP1, VCL, GPM6B, ATG3, EIF2S1, SOST, ATAD1, DOK7, ST6GALNAC5,
VTI1B, PTPRZ1, SARS2, MRTFA, KDSR, PNKD, SCN4A, IGF1R, CHMP6, CASP8, ZSCAN5B, RDX, BCL6, EPS15L1, GIGYF2, PLEKHG7, NDUFS4

Set: Paraplegia
